Organism: Bos taurus
Source: Gene Ontology annotations
Aspect: cellular component
Evidence codes: IEA electronic annotation; ISS sequence or structural similarity

Genes annotated directly (1):
- CD81 (CD81 molecule): located in, ISS

Genes annotated directly: located in, IEA (5):
- ADAM10 (ADAM metallopeptidase domain 10)
- GP6 (glycoprotein VI platelet)
- SCIMP (SLP adaptor and CSK interacting membrane protein)
- TSPAN9 (tetraspanin 9)
- TSPAN14 (tetraspanin 14)

GO term: tetraspanin-enriched microdomain
A pre-organized unit composed either of adhesion molecules (mainly integrins and members of the Ig superfamily), signaling receptors and/or enzyme-enriched plasma membrane domains that compartmentalizes cellular processes. Tetraspanin-enriched microdomains might be specially suited for the regulation of avidity of adhesion receptors and the compartmentalization of enzymatic activities.
Identifier: GO:0097197
Synonyms: membrane tetraspanin-enriched microdomain; TEM
Parent terms: is a cellular anatomical structure; part of plasma membrane
